Organism: Mus musculus
Source: Mouse Genome Informatics, Mammalian Phenotype annotations of single-gene genotypes

Genes whose perturbation gives this phenotype (2):
- Arg1 (arginase, liver): Arg1<tm1Rki>/Arg1<tm1Rki> PMID:12052859
- Slc43a2 (solute carrier family 43, member 2): Slc43a2<Gt(258C1)Cmhd>/Slc43a2<Gt(258C1)Cmhd> PMID:25480797

Phenotype: decreased circulating proline level
reduction in the amount per unit of blood of proline, an alpha-amino acid that is pyrrolidine bearing a carboxy substituent at position 2; proline is a chiral, cyclic, nonessential alpha-amino acid found in peptide linkage in proteins
Identifier: MP:0030668
Synonyms: hypoprolinaemia; hypoprolinemia; reduced circulating proline level
Parent terms: is a decreased circulating amino acid level; is a decreased proline level; is a abnormal circulating proline level
